Gene set: abnormal monocyte morphology
Species: Mus musculus (genes given as human orthologs)
Database: Harmonizome dataset MPO Gene-Phenotype Associations
Description: any structural anomaly of the large, phagocytic mononuclear leukocytes produced in the vertebrate bone marrow and released into the blood (Mammalian Phenotype Ontology, MP_0002620)
Link: http://www.informatics.jax.org/searches/Phat.cgi?id=MP:0002620
Set type: phenotype
Association: gene-phenotype associations from phenotyping studies of knockout mice
Measurement: association by various assays depending on phenotype

Genes (117):
- RUNX1 (RUNX family transcription factor 1)
- ID1 (inhibitor of DNA binding 1)
- LCN2 (lipocalin 2)
- ASXL1 (ASXL transcriptional regulator 1)
- CCR2 (C-C motif chemokine receptor 2)
- IRF8 (interferon regulatory factor 8)
- ZFP36 (ZFP36 zinc finger CCCH-type)
- TSPAN33 (tetraspanin 33)
- GPSM3 (G protein signaling modulator 3)
- LMO2 (LIM domain only 2)
- PTPN6 (protein tyrosine phosphatase non-receptor type 6)
- CX3CR1 (C-X3-C motif chemokine receptor 1)
- CSF1 (colony stimulating factor 1)
- TWSG1 (twisted gastrulation BMP signaling modulator 1)
- ZFPM1 (zinc finger protein, FOG family member 1)
- CSF3R (colony stimulating factor 3 receptor)
- FES (FES proto-oncogene, tyrosine kinase)
- DLL1 (delta like canonical Notch ligand 1)
- CCR3 (C-C motif chemokine receptor 3)
- HRG (histidine rich glycoprotein)
- SPTA1 (spectrin alpha, erythrocytic 1)
- PRSS50 (serine protease 50)
- IL4R (interleukin 4 receptor)
- GPR68 (G protein-coupled receptor 68)
- SELL (selectin L)
- FZD9 (frizzled class receptor 9)
- TBK1 (TANK binding kinase 1)
- CSF3 (colony stimulating factor 3)
- WAS (WASP actin nucleation promoting factor)
- MRPL54 (mitochondrial ribosomal protein L54)
- PIK3C2A (phosphatidylinositol-4-phosphate 3-kinase catalytic subunit type 2 alpha)
- SERPINB2 (serpin family B member 2)
- FUT4 (fucosyltransferase 4)
- SETD5 (SET domain containing 5)
- GFI1 (growth factor independent 1 transcriptional repressor)
- NF1 (neurofibromin 1)
- IFNG (interferon gamma)
- ITGB2 (integrin subunit beta 2)
- SPI1 (Spi-1 proto-oncogene)
- INPP5D (inositol polyphosphate-5-phosphatase D)
- DIAPH1 (diaphanous related formin 1)
- NFKBIA (NFKB inhibitor alpha)
- ELMOD1 (ELMO domain containing 1)
- TGFB1 (transforming growth factor beta 1)
- ESR2 (estrogen receptor 2)
- CX3CL1 (C-X3-C motif chemokine ligand 1)
- B3GNT6 (UDP-GlcNAc:betaGal beta-1,3-N-acetylglucosaminyltransferase 6)
- UNC13D (unc-13 homolog D)
- RAG2 (recombination activating 2)
- BCL2L11 (BCL2 like 11)
- SPNS2 (SPNS lysolipid transporter 2, sphingosine-1-phosphate)
- BCL6B (BCL6B transcription repressor)
- AIRE (autoimmune regulator)
- LGALS3 (galectin 3)
- NRAS (NRAS proto-oncogene, GTPase)
- CORO1A (coronin 1A)
- MMP9 (matrix metallopeptidase 9)
- B9D1 (B9 domain containing 1)
- JAK2 (Janus kinase 2)
- CSF1R (colony stimulating factor 1 receptor)
- BACH2 (BACH transcriptional regulator 2)
- GIMAP6 (GTPase, IMAP family member 6)
- ITGB3 (integrin subunit beta 3)
- SLC35C1 (solute carrier family 35 member C1)
- NPM1 (nucleophosmin 1)
- CLEC4E (C-type lectin domain family 4 member E)
- RAF1 (Raf-1 proto-oncogene, serine/threonine kinase)
- TET2 (tet methylcytosine dioxygenase 2)
- GNMT (glycine N-methyltransferase)
- ABCG1 (ATP binding cassette subfamily G member 1)
- EPAS1 (endothelial PAS domain protein 1)
- CEBPA (CCAAT enhancer binding protein alpha)
- FOXP3 (forkhead box P3)
- TNIP1 (TNFAIP3 interacting protein 1)
- TREM1 (triggering receptor expressed on myeloid cells 1)
- SGPL1 (sphingosine-1-phosphate lyase 1)
- DIDO1 (death inducer-obliterator 1)
- ITGAL (integrin subunit alpha L)
- JAK3 (Janus kinase 3)
- NLRC3 (NLR family CARD domain containing 3)
- PDLIM7 (PDZ and LIM domain 7)
- MPZ (myelin protein zero)
- SENP1 (SUMO specific peptidase 1)
- CCL7 (C-C motif chemokine ligand 7)
- SMAD3 (SMAD family member 3)
- CDKN1A (cyclin dependent kinase inhibitor 1A)
- EN1 (engrailed homeobox 1)
- MTOR (mechanistic target of rapamycin kinase)
- NLRP3 (NLR family pyrin domain containing 3)
- MFAP2 (microfibril associated protein 2)
- PIK3CG (phosphatidylinositol-4,5-bisphosphate 3-kinase catalytic subunit gamma)
- VCAM1 (vascular cell adhesion molecule 1)
- IFNB1 (interferon beta 1)
- ITGA4 (integrin subunit alpha 4)
- ARID4A (AT-rich interaction domain 4A)
- SORBS1 (sorbin and SH3 domain containing 1)
- ZBTB46 (zinc finger and BTB domain containing 46)
- HHEX (hematopoietically expressed homeobox)
- KMT2A (lysine methyltransferase 2A)
- CNN2 (calponin 2)
- CCL13 (C-C motif chemokine ligand 13)
- ICAM1 (intercellular adhesion molecule 1)
- PRKDC (protein kinase, DNA-activated, catalytic subunit)
- CHD7 (chromodomain helicase DNA binding protein 7)
- ARHGAP15 (Rho GTPase activating protein 15)
- FLT3 (fms related receptor tyrosine kinase 3)
- THBS1 (thrombospondin 1)
- IL2RG (interleukin 2 receptor subunit gamma)
- KISS1R (KISS1 receptor)
- FLT3LG (fms related receptor tyrosine kinase 3 ligand)
- SH2B3 (SH2B adaptor protein 3)
- TMUB1 (transmembrane and ubiquitin like domain containing 1)
- MIR122 (microRNA 122)
- MEFV (MEFV innate immunity regulator, pyrin)
- MPO (myeloperoxidase)
- BMAL1 (basic helix-loop-helix ARNT like 1)
- GNAI2 (G protein subunit alpha i2)
